Organism: Homo sapiens
Source: GeneSigDB
Tissue: Ovarian
Study organism: Human
Platform: affy_U133A
Source paper: PMID 16093247, Table11

Genes (56):
UNC5B, EPHB2, SERPINB7, FOXA2, ENPEP, PMEPA1, COL4A2, LBH, RAPGEF3, CALCB, TNFSF10, COL4A1, TNFRSF10D, FOS, WNT11, PTPRR, NOX4, CELSR3, F3, SLC7A7, GEM, PPP1R1A, GATA6, RARRES1, DOK5,
KLK6, PALMD, NQO2, SPP1, CYP24A1, SULT1C2, CAVIN1, KCTD12, LTF, G6PD, AGR2, SULF1, ABLIM1, APOA1, LRRFIP2, GRK5, IDH2, DUSP10, LPAR1, CSF1, CCNA1, FBN1, TSKU, DIRAS3, NCAM1,
KRT6A, RAB38, CHRDL1, CAMP, GADD45A, RBPMS

Signature: Ovariain_Zhang05_58genes
TABLE ONE Genes up-regulated by 1 25-(OH)2D3 (total: 58) Genes are grouped by gene molecular functions. Mean -fold changes and S.D. are presented. a q value refers to the possibility of a false positive for a specific gene by SAM analysis b Genes previously reported to be 1 25-(OH)2D3-regulated in microarray analyses of other cell types c N/A  not applicable d N/C  -fold change less than 2.50
